# primary hypertrophic osteoarthropathy

Organism: Rattus norvegicus
Source: Alliance of Genome Resources disease annotations
Evidence codes: IEA electronic annotation

A condition chiefly characterized by thickening of the skin of the head and distal extremities, deep folds and furrows of the skin of the forehead, cheeks, and scalp, SEBORRHEA; HYPERHIDROSIS; periostosis of the long bones, digital clubbing, and spadelike enlargement of the hands and feet. It is more prevalent in the male, and is usually first evident during adolescence. Inheritance is primarily autosomal recessive, but an autosomal dominant form exists.

Associated genes (2):
- Hpgd (15-hydroxyprostaglandin dehydrogenase): implicated via orthology, IEA based on HPGD (Hsa)
- Slco2a1 (solute carrier organic anion transporter family, member 2a1): implicated via orthology, IEA based on SLCO2A1 (Hsa)

Identifier: DOID:14283
Synonyms: clubbing of digits; COA; cranioosteoarthropathies; Cranioosteoarthropathy; Digital Clubbing, Isolated Congenital; hereditary acropachies
Parent terms: is a bone disease; is a syndrome; is a arthropathy; is a genetic disease
